regulation of immune system process
Danio rerio, Gene Ontology annotations

Any process that modulates the frequency, rate, or extent of an immune system process.

Identifier: GO:0002682
Parent terms: is a regulation of biological process
Regulates: regulates immune system process
Child terms with annotated genes: negative regulation of immune system process (53); positive regulation of immune system process (137); regulation of leukocyte migration (30); regulation of leukocyte activation (57); regulation of immune effector process (24); regulation of immune response (174); regulation of activation-induced cell death of T cells (1); regulation of hemopoiesis (52)
Aspect: biological process
Evidence codes: IBA biological aspect of ancestor; IEA electronic annotation

Genes annotated directly: involved in, IBA (19):
bcl6ab e4f1 ggt1a mynn si:ch211-155e24.3 si:ch211-214p13.9 si:ch73-299h12.6 si:dkey-182i3.10 si:dkey-222h21.12 si:dkeyp-2e4.2 wu:fd12e08 zbtb16a zbtb24 zbtb2b zbtb34 zbtb39 znf1007 znf740a znfl2a

Genes annotated directly: involved in, IEA (14):
cd86, cmklr2, dusp10, hhla2a.1, hhla2b.1, hhla2b.2, odam, prdm1b, si:ch211-241b2.5, si:dkey-13a21.4, si:dkey-15j16.3, si:dkey-15j16.6, si:dkey-192g7.3, si:dkey-222p3.1

Further genes annotated to more specific terms (264):
abhd8a, abhd8b, abl1, acod1, adam8b, akirin2, ambra1a, ambra1b, arg1, asap1a, asap1b, asxl1, atad5b, b2m, b2ml, bcl6aa, brd4, btla, c1qc, c3a.1, c4, c5ar1, c6.1, c6.2, c7a,
c7b, c8b, c9, cactin, cadm1a, card14, card9, caspa, caspb, cav1, cd248a, cd248b, cd28, cd40lg, cd79a, cd79b, cd8b, cdk9, cebp1, cfb, cftr, cgasa, chadla, cmklr1l1, cmklrl2,
cnbpb, colec11, cptp, csf1ra, csf1rb, csf3a, cxcl8a, cxcr3.1, cyria, ddx46, dock8, dusp22a, dusp22b, ecsit, epoa, ezh2, fadd, fam76b, fbxo38, fbxw7, fer, foxp3a, fpr1, fyna, fynb,
gch1, gnb1a, gpatch3, gpr137ba, gpr183a, gpr183b, gpr65, gramd4a, gramd4b, hcst, hmox1a, hspa4l, ifi35, il15l, il6r, illr3, inpp5d, inppl1a, inppl1b, irf2bp2b, irf4a, irf7, kat2a, kdm1a, kita,
kitb, klf1, klhl6, kmt5b, lacc1, lats2, lgals8a, lgals8b, lgals9l3, lgr4, loxl3a, loxl3b, lrch1, lta, ltb4r2a, ly96, mapk8b, masp1, masp2, mavs, med12, med14, mettl3, mfrp, mhc2d4b,
mhc2d8.35a1, mhc2d8.35b2, mhc2d8.46a, mhc2dbb, mhc2dga, mhc2dhb, mturn, myb, myd88, n4bp1, naxd, ndrg1b, nek7, nelfa, nfam1, nfe2, ninj1, nipblb, nlrc5, nlrp1, nlrp3, nlrx1, nod1, opa1, otop1,
otud4, otud5a, otud5b, p4htmb, pag1, parp1, parp14rs1, parp9, phf6, pianp, pias4a, pik3r6b, pithd1, plvapb, ppp2r3c, prkcbb, ptpn6, pycard, qki2, qkia, rasgrp4, rbm15, ripor2, rnf115b, rnf185,
rsad2, runx1, samhd1a, samsn1b, sarm1, sash3, sc:d189, sh2b2, sh3rf1, si:ch1073-280e3.1, si:ch1073-376c22.1, si:ch211-171h4.6, si:ch211-180a12.2, si:ch211-215k15.4, si:ch211-67e16.3, si:ch73-160i9.1, si:ch73-160i9.3, si:ch73-236c18.8, si:ch73-236c18.9, si:ch73-359m17.2, si:dkey-10c21.1, si:dkey-117a8.1, si:dkey-169i5.4, si:dkey-1h24.6, si:dkey-208m12.2,
si:dkey-211g8.1, si:dkey-224b4.5, si:dkey-237j10.2, si:dkey-42l23.4, si:dkey-42l23.5, si:dkey-42l23.7, si:dkey-70p6.1, siva1, slc15a2, slc39a6, smyd5, spi1a, spi1b, spns2, stat5a, sting1, stk39, stmp1, supt5h, susd4, syk, tespa1, tirap, tlr2, tlr20.2,
tlr20f, tlr21, tlr22, tlr4al, tlr4ba, tlr4bb, tlr5a, tlr8b, tlr9, tmem178a, tmem64, tnfaip3, tnfaip8l2a, tnfaip8l2b, tp53bp1, traf2a, traf2b, trim33l, tsc22d3, tyrobp, usp4, vegfaa, ythdf2, zbtb16b, zdhhc1,
zdhhc12a, zdhhc12b, zdhhc18a, zdhhc18b, zdhhc5a, zdhhc5b, zgc:113337, zgc:123297, zgc:153759, zgc:153911, zgc:162154, zmiz1a, zmp:0000000936, zmp:0000001006
